Organism: Homo sapiens
Source: SMPDB, Enrichment Map gene sets

Genes (8):
CREB1, ESR1, GNAS, GNB1, GNGT1, HTR7, PPP1CA, PRKACB

Pathway: Excitatory Neural Signalling Through 5-HTR 7 and Serotonin
Identifier: SMP0000311
